negative regulation of DNA-templated DNA replication
Mus musculus, Gene Ontology annotations

Any process that stops, prevents, or reduces the frequency, rate or extent of DNA-dependent DNA replication.

Identifier: GO:2000104
Synonyms: negative regulation of DNA-dependent DNA replication
Parent terms: is a negative regulation of DNA replication; is a regulation of DNA-templated DNA replication
Regulates: negatively regulates DNA-templated DNA replication
Child terms with annotated genes: negative regulation of DNA-templated DNA replication initiation (1); negative regulation of DNA endoreduplication (1); replication fork arrest (2); negative regulation of mitochondrial DNA replication (2); negative regulation of DNA strand resection involved in replication fork processing (1); negative regulation of nuclear cell cycle DNA replication (1)
Aspect: biological process
Evidence codes: IEA electronic annotation; ISO sequence orthology

Genes annotated directly (2):
- Cdt1 (chromatin licensing and DNA replication factor 1): involved in, IEA; ISO
- Gmnn (geminin): involved in, IEA; ISO

Further genes annotated to more specific terms (6):
- Dynll1 (dynein light chain LC8-type 1)
- Lig3 (ligase III, DNA, ATP-dependent)
- Fbxo5 (F-box protein 5)
- Tipin (timeless interacting protein)
- Atg7 (autophagy related 7)
- Timeless (timeless circadian clock 1)
